Organism: Homo sapiens
Source: ChEA3 tissue library, lymphatic
Content: genes co-expressed with the factor in samples of this tissue

Co-expressed genes (300):
FCAR ZNF8 RP4-701O16.5 LRRC74B RP11-169L17.3 CTB-134H23.3 ZNF665 CFAP74 CYP1A2 AGO3 RP11-153M7.3 PPARGC1B OPRD1 ABHD1 ADGRD2 AC083899.1 GYG2P1 BLOC1S3 FBXL20 BEST1 NPAP1 PTGES3L THAP6 RP5-961K14.2 C8orf34
AP4S1 RP11-820K3.3 KLHL33 RP11-266L9.1 SLC12A6 ZNF556 TMEM236 AL049794.1 NCMAP RP11-15G8.1 SLC29A4 OLA1P2 CYP3A43 RFTN2 MDS2 CDH18 BCL2L14 PDE11A FUT1 HOOK3 ASPA RBSN MAGEB10 CALM2P2 SLC36A3
CREG2 SLC52A1 COX18 RP1L1 SEC14L6 VENTXP4 RC3H1 PGBD4 RNFT2 ZNF587B ZNF429 SLC9A4 AC110926.4 HOATZ ZNF557 CLCN3P1 TMEM105 AC136289.1 TERB2 ZNF99 TSPAN10 TSPAN19 DELEC1 ZBTB8B WHAMM
CNDP1 DAND5 RP11-390M11.1 ZNF724 RP11-34P1.1 AC006946.12 TNRC6B TRIML2 FRMPD1 FBXL18 RP11-188C12.2 DRC3 TLCD3B CATSPERG XPNPEP3 FERP1 ZNF264 MAK RP11-229P13.2 GLIPR1L2 CABP4 TMEM266 MAP2K4 PCDHA4 FNBP1P1
CHRNA7 AP003068.18 ODAPH HCN1 AGBL1 SLC2A14 ZNF583 ZNF347 NDUFAF6 UNGP1 SC22CB-1E7.1 IHO1 ZNF200 LRRC57 TMEM17 IRGQ TRABD2A ZNF562 CREBRF BCL2L15 FNIP1 ZNF639 GTF2IRD2 PCBD2 ZNF570
REL ZNF675 PCDHGB8P ZNF791 RPS6KB1 AC105339.1 CSF2RA PARD6B ZNF506 RALGAPA1 DHX36 ZNF571 CD300LB AP006285.1 AP006285.2 KBTBD12 PTGIR GGNBP1 AC004386.4 PCDHB1 TCF23 LGI1 LRP2BP NANOGNB CTD-2207O23.3
PKNOX1 ZNF555 NPFFR1 PXMP4 GPR37L1 ARSG MEFV ZNF843 SNX27 SLC24A4 RP11-274B21.1 ZNF445 CEP104 SESN3 CDC20B ZNF43 SAMD8 EYS HSP90AA4P UBE3D C2orf81 FAM120C NLRP12 OLA1P3 RP11-111M22.2
KMT2A DMBT1L1 MCM9 LRRC37A5P ZNF805 RP11-737O24.3 AC073065.3 SLC25A30 SAG CYB5R5 TMEM33 PDCD6IPP2 RP11-56B16.1 ABCA1 KIAA1958 CTD-3006G17.2 NANOG TPTE2P6 SLC35E3 ZNF527 RP11-77K12.1 RPL12P11 AL023806.1 TVP23A ASH1L
TRIM72 EIF3EP2 PDE6A PPP1R42 ZP3 INTS6 SHOC2 CRX USP24 SYCP3 ZNF788P SAMD5 SEC14L4 RPS2P45 ATXN3 RP11-331G2.6 GDAP2 PEAK3 GOSR1 ZNF850 LETM2 AC111200.2 PCDHA10 ZNF568 ZNF844
CDKL5 MXD1 ZNF554 RP11-44D5.1 RP11-586D19.1 STPG1 ERV3-1 AP3B2 CFL1P1 MTO1 AC068044.1 ZBTB25 RILPL1 USF3 SLC25A21 ZNF708 ZRANB3 DNAJB7 HYKK TAS2R13 ARID5B AC004980.10 PHC3 SH2D3A AL365202.1
RP5-1000K24.2 SLC34A3 PHACTR2P1 PIAS1 ZNF440 MRPS17P1 SLC26A8 MTCO1P25 KAT6A FTLP6 TSGA10 MEIOC KLB LIN28A NEK5 LLPH CRLF2 OPRM1 TNFSF15 SLC19A4P CEP97 DDX25 RP11-386M24.4 HELB IZUMO1
ZNF382 RSBN1 CBL MAS1 CLLU1 ASXL2 MAPK13 REPS2 CHRNB4 NWD1 CLEC4F KCTD19 RPL21P122 AC005086.1 TYW5 HLA-V RP11-531F16.3 P2RX5-TAX1BP3 RP11-226E21.4 SETD2 C5AR1 DLEU1 ELOCP33 L2HGDH NSD1

Transcription factor: ZNF483 (zinc finger protein 483)
